Organism: Homo sapiens
Source: Harmonizome dataset GeneRIF Biological Term Annotations
Set type: biological term
Association: gene-biological term associations from literature-supported statements describing functions of genes
Measurement: association by literature curation

Genes (47):
AGAP3, AIFM1, AKAP9, APP, ARHGAP32, CDH2, CXCL8, DAO, DLG2, DLG4, DLGAP1, DRD1, DRD5, DTNBP1, FBXO22, GFAP, GLRA1, GRIA2, GRIN1, GRIN2A, GRIN2B, GRIN2C, GRIN3A, GRIN3B, GRM5,
HTT, IL10, LRP1, LRP8, MAPT, MMP7, MPDZ, NETO1, NRG1, PANX1, PDGFRB, PLAT, PPP1CA, PPP3CC, PTGS2, RORA, SIGMAR1, SMN2, SP4, SRR, SYNGAP1, UCHL1

Gene list: nmda
